Organism: Homo sapiens
Source: Enrichr library GWAS Catalog 2025
Set type: genes mapped to variants associated with a trait
Resource: https://www.ebi.ac.uk/gwas

Genes (66):
- ADGRG6 (adhesion G protein-coupled receptor G6)
- ALDOA (aldolase, fructose-bisphosphate A)
- ANAPC10 (anaphase promoting complex subunit 10)
- ARHGAP42 (Rho GTPase activating protein 42)
- ARID1A (AT-rich interaction domain 1A)
- ASXL1 (ASXL transcriptional regulator 1)
- BMP8A (bone morphogenetic protein 8a)
- C1GALT1 (core 1 synthase, glycoprotein-N-acetylgalactosamine 3-beta-galactosyltransferase 1)
- CFDP1 (chromatin remodeling protein CFDP1)
- DNAJB8 (DnaJ heat shock protein family (Hsp40) member B8)
- DOC2A (double C2 domain alpha)
- EEFSEC (eukaryotic elongation factor, selenocysteine-tRNA specific)
- ENDOU (endonuclease, poly(U) specific)
- FAM13A (family with sequence similarity 13 member A)
- FBXO38 (F-box protein 38)
- GATA2 (GATA binding protein 2)
- GFM1 (G elongation factor mitochondrial 1)
- GPATCH3 (G-patch domain containing 3)
- GPN2 (GPN-loop GTPase 2)
- GTF2B (general transcription factor IIB)
- GTF2I (general transcription factor IIi)
- HCK (HCK proto-oncogene, Src family tyrosine kinase)
- HDAC7 (histone deacetylase 7)
- HHIP (hedgehog interacting protein)
- HIRIP3 (HIRA interacting protein 3)
- HSF2BP (heat shock transcription factor 2 binding protein)
- HTR4 (5-hydroxytryptamine receptor 4)
- INO80E (INO80 complex subunit E)
- KBTBD12 (kelch repeat and BTB domain containing 12)
- KDF1 (keratinocyte differentiation factor 1)
- KIF3B (kinesin family member 3B)
- KYAT3 (kynurenine aminotransferase 3)
- LXN (latexin)
- MACF1 (microtubule actin crosslinking factor 1)
- MLF1 (myeloid leukemia factor 1)
- NOL4L (nucleolar protein 4 like)
- NR0B2 (nuclear receptor subfamily 0 group B member 2)
- NUDC (nuclear distribution C, dynein complex regulator)
- PABPC4 (poly(A) binding protein cytoplasmic 4)
- PIGV (phosphatidylinositol glycan anchor biosynthesis class V)
- PKN2 (protein kinase N2)
- PLAGL2 (PLAG1 like zinc finger 2)
- POFUT1 (protein O-fucosyltransferase 1)
- PPP4C (protein phosphatase 4 catalytic subunit)
- RAPGEF3 (Rap guanine nucleotide exchange factor 3)
- RARRES1 (retinoic acid receptor responder 1)
- RERE (arginine-glutamic acid dipeptide repeats)
- RPAP3 (RNA polymerase II associated protein 3)
- RPN1 (ribophorin I)
- RRP1B (ribosomal RNA processing 1B)
- RSRC1 (arginine and serine rich coiled-coil 1)
- RUVBL1 (RuvB like AAA ATPase 1)
- SEC61A1 (SEC61 translocon subunit alpha 1)
- SFN (stratifin)
- SLC35F3 (solute carrier family 35 member F3)
- SLC48A1 (solute carrier family 48 member 1)
- SLC5A11 (solute carrier family 5 member 11)
- SPINK7 (serine peptidase inhibitor Kazal type 7)
- SPINK9 (serine peptidase inhibitor Kazal type 9)
- TAOK2 (TAO kinase 2)
- TLCD3B (TLC domain containing 3B)
- TM9SF4 (transmembrane 9 superfamily member 4)
- TMEM170A (transmembrane protein 170A)
- TMEM219 (transmembrane protein 219)
- TNRC6A (trinucleotide repeat containing adaptor 6A)
- ZDHHC18 (zDHHC palmitoyltransferase 18)

Gene list: CHRONIC OBSTRUCTIVE PULMONARY DISEASE OR HIGH BP (PLEIOTROPY)
